# MRPS15

Organism: Homo sapiens
Source: miEAA, miRTarBase mature

microRNAs (34):
hsa-miR-10a-3p hsa-miR-1237-3p hsa-miR-1245b-5p hsa-miR-1248 hsa-miR-186-5p hsa-miR-1972 hsa-miR-204-5p hsa-miR-211-5p hsa-miR-26b-5p hsa-miR-3142 hsa-miR-3667-3p hsa-miR-4279 hsa-miR-4297 hsa-miR-4421 hsa-miR-4650-5p hsa-miR-4695-5p hsa-miR-4755-5p hsa-miR-5006-3p hsa-miR-5088-3p hsa-miR-5581-5p hsa-miR-5699-3p hsa-miR-593-3p hsa-miR-615-3p hsa-miR-623 hsa-miR-6515-3p
hsa-miR-665 hsa-miR-6734-3p hsa-miR-6748-3p hsa-miR-6818-3p hsa-miR-6868-3p hsa-miR-6881-3p hsa-miR-6895-3p hsa-miR-7152-5p hsa-miR-877-3p
